# Arteriosclerosis

Organism: Homo sapiens
Source: DisGeNET, all sources
Class: Disease or Syndrome

Score 0.3 or more (9):
- APOE (apolipoprotein E)
- NOS3 (nitric oxide synthase 3)
- KL (klotho)
- SERPINA1 (serpin family A member 1)
- APOA1 (apolipoprotein A1)
- GSTA4 (glutathione S-transferase alpha 4)
- IL1B (interleukin 1 beta)
- MMP9 (matrix metallopeptidase 9)
- PPARG (peroxisome proliferator activated receptor gamma)

Score 0.1 to 0.3 (186):
LMNA, CCL5, KDR, VCAN, ABCG5, LOX, MMP14, RELA, LIPE, TBXA2R, TBXAS1, ITGA7, NDUFS6, LIPA, HS3ST1, SMARCAL1, ABCA1, AGER, AGT, AGTR1, AHSG, AKT1, ALB, ALOX5, ALOX15,
ANGPT1, ANGPT2, APOA2, APOA4, APOB, APOC3, ABCC6, VPS51, CAV1, CD14, CD36, SCARB1, CD40, CD40LG, CDKN2A, CETP, CHI3L1, CCR5, CRK, CRP, MAPK14, CST3, CX3CR1, CYBA, ACE,
DECR1, DNMT1, DPP4, EDN1, EGR1, ELN, ERCC2, ERCC3, ERCC4, ERCC5, ESR1, F3, FABP4, FN1, GABPA, GCG, GLP1R, HIF1A, HMGB1, HMOX1, HP, HSPD1, ICAM1, IFNG, IGF1,
IL1A, IL6, CXCL8, IL10, IL17A, IL18, LCAT, LDLR, LEP, LGALS3, LPA, LPL, MBL2, MEFV, MMP2, MMP3, MMP12, MPO, MTHFR, NFE2L2, OLR1, TNFRSF11B, SERPINE1, PAPPA, PECAM1,
PIK3CA, PIK3CB, PIK3CD, PIK3CG, PLA2G1B, PLA2G2A, PLG, PLTP, PON1, PON2, PPARA, PRKAA1, PRKAA2, PRKAB1, MAPK1, PTGS2, PTX3, MOK, REN, SORT1, SAA1, CCL2, CX3CL1, CXCL12, SELE,
SELP, SLC5A2, SPP1, SREBF2, STAT3, TGFB1, THBS1, TLR2, TLR4, TM7SF2, TNF, TP53, TNFSF4, UCP2, VCAM1, VEGFA, VWF, CXCR4, PLA2G7, AIMP2, FGF23, PLA2G10, NR1I2, XPR1, KLF4,
ADIPOQ, LIPG, GRAP2, ABCG1, NR1H3, KLF2, AHSA1, UTS2, ADAMTS7, SIRT1, SMUG1, RNF19A, POLDIP2, FGF21, IL37, ANGPTL3, NOX4, FOXP3, ANGPTL4, HSPA14, TET2, APOM, RETN, CXCL16, ACE2,
LPAL2, IL33, NLRP3, APOA5, PCSK9, MIR126, MIR155, MIR21, MIR33A, CCR2, CDKN2B-AS1

Score below 0.1, mostly text-mined (1810):
ACTB, ALDH2, ANPEP, CD44, CTSS, EDNRA, GJA4, TNC, TNFRSF9, LRP1, MMP1, MT-CO2, MYD88, NPY, PPIA, MAPK3, SLC2A1, TXN, CXCR6, GPR162, SOST, CHDH, HAMP, EHMT1, MALAT1,
CIMT, MIR145, MIR221, MTCO2P12, ACAT1, ATM, BCL2, BSG, CAD, CASP1, CD68, CLU, CCN2, ESR2, MTOR, GSTM1, IL4, INSR, ITGAX, PON3, PPARD, ADAM17, USF1, WNT5A, APOL1,
PADI4, IL23A, MIR146A, MIR223, ZGLP1, ADRA2B, AKR1B1, APOH, APRT, BGLAP, TSPO, CD34, CSF2, FGF2, FOXO1, HGF, NR4A1, HSPB1, HSPB2, LCN2, LTA, MFAP1, NR3C2, RENBP, ROS1,
S100A12, SFTPD, SOAT1, STAT1, TCF7L2, YWHAZ, BECN1, HSPB3, GDF15, HDAC9, ABCB6, NAMPT, PTPN22, ACKR3, PLB1, SGMS2, COPD, MIR27A, ADRA1A, ALOX5AP, BGN, BRS3, CAT, CNR2, F2RL1,
FCGR3A, GPR42, GSTT1, HMGCR, HSD11B1, HSPA4, IFNA1, IFNA13, IL2RA, ITGB2, JAK2, MGP, MMP13, PLAT, LGMN, PTH, RARRES2, SAA2, SELPLG, SSTR4, TFPI, TRAF6, TFEB, TFPI2, PLPP3,
APLN, SQSTM1, SOCS3, LPAR2, CLOCK, HPSE, F11R, TREM1, GAS5, FTO, ABO, ADM, AHR, AIF1, ALOX15B, BIRC3, APP, ARG1, CAMP, CASP3, CD1D, CHIT1, CCR7, CTNNB1, CYBB,
ECE1, EGFR, EPRS1, EZH2, F2, F2R, FCGR3B, FOXO3, FMO3, GNB3, GPX1, GRN, HFE, HSPG2, CCN1, ISG20, KNG1, NOS1, NOS2, NOTCH1, NT5E, P2RX7, P2RY2, PDE4D, PGF,
MAPK8, PTEN, CCL11, SREBF1, TIMP1, UCP1, VLDLR, PLA2G6, AOC3, TNFSF10, NTN1, MAGI2, WDR1, PDCD6IP, ABI2, MMRN1, ARL6IP1, SIRT3, TOR2A, ADIPOR1, TUG1, MYDGF, NOD2, ABCG8, DHX40,
PDGFD, ACTRT1, DAB2IP, C1QTNF9, MIRLET7G, MIR122, MIR217, MIR29A, MIR34A, PGR-AS1, ACLY, PLIN2, PARP1, APLNR, AQP1, BMAL1, BMP2, DDR1, CASR, CBS, ENTPD1, CD47, CD59, CDKN2B, CES1,
CHRM3, LTB4R, COMP, CP, CTH, CYP2C9, CYP27A1, S1PR1, ELAVL2, EPHB2, EPHX2, F10, FLNA, FLT1, FPR2, GAS6, GCH1, GH1, GHSR, GJA1, CXCL1, GTF2H1, CFH, HSPA5, IL9,
IL13, IDO1, INS, IRAK1, LRP6, MAP3K5, MFGE8, MIF, MSR1, RNR2, P4HB, FURIN, SERPINF1, PKM, PTGIR, PTGS1, RBP4, RYR3, S100A8, SCD, SLC9A1, SMPD1, TCF21, TERT, THBD,
TIMP3, TNFRSF1A, TNFRSF4, VIM, CNBP, SOCS1, IRS2, TNFSF12, SLC33A1, IL32, CD163, MAP4K4, ADAMTS4, NR1H4, LPCAT3, KHDRBS1, TNFSF13B, PPARGC1A, DKK1, NUP62, HPGDS, SGSM3, IL19, DCTN4, TLR7,
TNFRSF12A, SIRT6, IL17D, ANGPTL8, TRIB3, IL25, VKORC1, ADIPOR2, DNER, MYOCD, KLF14, IL23R, PHACTR1, IL27, OR10A4, MIR17, MIR19B1, MIR210, MIR24-1, MIR30C1, MIR30C2, MIR590, LOC102724560, ADAM8, ADAM10,
ADD1, ANXA1, ANXA5, AOC2, APOBEC1, AR, B2M, BMP4, KLF5, BTF3P11, CA2, SLC25A20, CD5L, CTSD, CTSK, CXADR, CYP2B6, DCN, ATN1, DUSP1, EGF, EPHA2, ELANE, ELK1, ENG,
EVPL, F5, FABP5, ACSL1, PTK2B, FBN1, FCGR2A, FSHMD1A, GC, MSTN, GIP, GPI, GSK3B, HABP2, SERPIND1, HLA-C, HSP90AA1, ID3, IGF1R, IKBKB, IL1RN, IL6ST, IL15, IRF1, IRF6,
ITGA2B, ITGB3, KIT, LEPR, LIPC, LTA4H, SMAD3, MAOA, MAS1, MAZ, MMP8, MRC1, MT2A, MT-CO1, MTTP, MYC, MYLK, NFKB1, NPPB, NPPC, PRDX1, PDZK1, PF4, PIN1, PLAU,
MAP2K1, PROS1, PTPN1, ROCK1, S100A9, S100B, CCL4, CCL22, SHBG, SOD1, SOD2, SORL1, STAT4, SYK, TAGLN, TIE1, TLR5, CRISP2, TTR, VDR, VTN, XBP1, XDH, LRP8, NR4A3,
SEMA7A, STC2, MBTPS1, ADAM15, CREG1, GAL3ST1, NOS1AP, PCLAF, YAP1, MERTK, SLC35A1, OGA, ADAMTS13, CAPN10, NISCH, SCAP, ANGPTL2, SETD2, RMC1, DYM, CASZ1, SLC52A1, MEG3, BATF3, PNPLA2,
SEMA6A, JCAD, TRPV4, SP6, IL38, PSRC1, ESAM, GPBAR1, KIF6, NEAT1, HCAR2, MIR10A, MIR143, MIR144, MIR19A, MIR20A, MIR212, MIR216A, MIR222, MIR98, TNFSF12-TNFSF13, MIAT, MIR377, MIR497, MIR33B,
LINC01672, TP53COR1, APOA1-AS, CST12P, ABCA4, ACP3, ADK, ADRB2, ACAN, JAG1, AGTR2, AKT2, APC, RHOA, ARR3, BCR, BMP7, BRCA1, C1QBP, C3, CAPN1, CAST, CASP9, CD28, CD69,
CDH5, CDKN1A, CDKN1B, CEL, CTSC, CHGA, CHRNA4, CISH, CLIC1, CCR3, CMKLR1, CNN2, CNP, CNR1, COL4A1, COL15A1, COMT, COX8A, CR1, CTF1, CTSL, CYP1A1, CYP1A2, CYP2J2, CYP3A5,
CYP7A1, CYP19A1, DAB2, DNAH8, DNASE1, DSC1, DSPP, HBEGF, EDA, LPAR1, EPHA1, EPO, ERG, F13A1, FBN2, FCGR2B, FGB, FGF1, FGF13, FGFR1, FGG, FOLR2, FOS, GAST, GATA2,
GHRHR, GJA5, GLO1, GOT2, GPER1, NR3C1, CXCL2, GUCY1A1, GZMB, HDAC1, NRG1, HMGA1, HNF4A, HRH1, HRH2, HSPA1A, IRF8, IGF2, IGFBP1, IGFBP7, IL5, IL6R, CXCR2, CXCL10, INPP5D,
IRF5, IRS1, RPSA, LGALS3BP, LIF, LPP, LRP2, NAA10, SMAD7, MC1R, MCAM, FOXO4, MMP7, MSRA, MYH11, NEU1, CCN3, NPPA, NPR3, OGG1, OGN, OSM, PCSK6, PAEP, PDGFA,
ENPP1, PLA2G4A, PLIN1, PLXNA2, PPBP, PRKAR1A, MAPK7, PROC, PRTN3, PTAFR, PTGDS, RAG1, RARA, RCN2, RPS19, RXRA, S100A1, CCL18, CCL19, CCL21, SFRP5, ST3GAL4, SNAI2, SIGLEC1, SOX9,
SPG7, SRI, ST2, STAT6, STK11, SYT1, TEK, TFAP2A, NR2F2, TGM2, THBS4, TLR3, TNFRSF1B, TRPC3, TUFM, VCL, WRN, XIST, ZFP36, TAM, SOAT2, TNFSF11, PDE5A, TNFSF14, TNFSF9,
RIPK2, HDAC3, CH25H, LDB2, TBX18, AIMP1, AIM2, IL27RA, ROCK2, ADAMTS3, CCL4L2, NCOR1, RAPGEF5, PIEZO1, TNFSF15, NR1I3, HDAC5, TRIM13, PRG4, GDF11, ZMPSTE24, NOD1, TXNIP, POSTN, NFAT5,
NOXA1, COPS5, RIPK3, ZHX2, KLRK1, PALLD, KDM6B, MPRIP, PMPCA, PLA2G15, POU2F3, LDLRAP1, ABCA12, HSPB8, SLC17A5, GREM1, NOX1, FOXP1, DKK3, PALD1, INTU, NAAA, RGCC, NPC1L1, PADI1,
MBL3P, TMED7, IRAK4, ZC3HC1, GHRL, TLR9, SOX18, SELENOS, DEFB103B, ACSS2, PLAAT1, AS3MT, AHRR, NCEH1, RNF213, NIF3L1, CLEC7A, GORASP1, PDIA2, WNK1, ELOVL6, NOX5, ADAM33, COL18A1, SESN2,
ARID5B, HHIPL1, KISS1R, SPZ1, ACCS, ADTRP, HAVCR2, GFM1, TSLP, NEXN, ORMDL3, C1QTNF6, TNFRSF13C, EARS2, OSCAR, OSCP1, SLCO6A1, CCDC80, PRSS55, GPIHBP1, FFAR4, NANOS3, IRGM, TICAM2, IRF2BP2,
GSTK1, NEXN-AS1, MIA3, CCL4L1, C1QL3, MIRLET7B, MIR10B, MIR134, MIR142, MIR150, MIR152, MIR181A2, MIR206, MIR23B, MIR25, MIR29B1, MIR29B2, MIR30E, MIR99A, DEFB103A, PLIN5, MIR133B, MIR135B, MIR148B, MIR375,
MIR146B, MIR499A, UCA1, CXADRP1, NCF1, MIR652, HOTAIR, HLP, TMED7-TICAM2, SNHG16, KLRC4-KLRK1, MIR4463, LINC-ROR, LARP1BP2, RNU6-392P, RN7SL263P, LOC107985770, H3P31, A2M, NAT2, SERPINA3, ABR, ACACA, ACP1, ACP5,
ACTA2, ADA, ADCY8, ADCY9, ADCYAP1, ADH5, ADRB3, AP2A1, AGRP, NR0B1, AHCY, ALCAM, ALOX12, ALPL, AMH, ANXA2, APCS, APEX1, XIAP, APOC2, KLK3, FAS, ARSB, STS, ARSL,
ASS1, ATF4, ATIC, ATOH1, ATOX1, ATP2B1, ATP7A, AZGP1, AZU1, BAX, CCND1, BCL3, BDKRB2, CEACAM1, BIK, PRDM1, BLM, SERPING1, CA1, CACNA1C, CALR, CALU, CANX, CAPG, RUNX2,
KRIT1, CD19, MS4A1, CD27, CD80, CD70, CD74, CD81, CD151, CDC42, CDK2, CDK5, CDK9, CDKN1C, CEBPA, CEBPB, LYST, CLCN2, CMA1, CCR6, CCR8, COL1A2, CORT, CPB2, CLDN7,
CPOX, CPT2, CREB1, ATF2, CRMP1, CRY1, CRYGD, CSF1, CSF1R, CSF2RB, CSF3, NKX2-5, CTBS, CTNND1, CTPS1, CTSB, CTSG, CYLD, CYP2C19, CYP2C8, CYP2D6, CYP2E1, CYP3A4, CYP26A1, CYP27B1,
DAG1, BRINP1, DBN1, DBP, GADD45A, DDIT3, DEFB4A, DHCR7, DHCR24, NQO1, DIO2, DLD, DMD, DMRT1, DNMT3B, RCAN1, DUSP5, EBF1, TYMP, EDN3, EEF1B2P2, EFNB1, MARK2, EMP1, EPAS1,
EREG, ERN1, ETS1, F11, F12, FABP2, FABP3, FAP, FAT1, FBLN2, FDPS, FGA, FGF12, FGFR4, FHL2, VEGFD, FOXM1, FLT4, FMOD, FOSB, NR5A2, FTH1, FUT3, FUT7, FUT8,
ACKR1, FYN, LRRC32, GATA4, GCGR, GCK, GCKR, NR6A1, GDF2, GFER, GCLM, GLI2, GLRX, GOLGB1, GP1BA, CXCR3, LPAR4, GPR39, FFAR1, GPT, GPX4, GSR, GSTM2, GTF3A, GTS,
GYPC, HAL, HAS2, HAS3, HCRT, HDC, HDLBP, HLA-A, HLA-B, FOXA3, HNRNPU, HOXA1, HOXB9, HPX, HES1, HSF1, HSPA1B, HSPA2, ID1, IDH2, IFI27, IGF2R, IGFBP5, IGHE, IGHG3,
IGSF1, IL2, IL7, IL11, ILK, IRF2, IRF3, ITGA2, ITGA5, ITGAD, ITGAE, ITGAL, ITGAM, ITGAV, ITGB4, ITIH4, ITPR1, ITPR2, ITPR3, IVD, JUN, JUNB, JUND, JUP, KCNJ11,
KCNMB1, KISS1, KLK1, KPNA3, KPNA4, LAD1, LAG3, LAIR1, LBP, LBR, LDHA, LECT2, FADS1, LMNB1, LRP5, LSAMP, LTB, LUM, CD180, LYZ, SMAD1, SMAD2, MC4R, MCL1, MCM3,
CD46, SMCP, MDK, MDM2, MECP2, MEF2A, MEF2C, CD99, CXCL9, MAP3K10, KMT2A, MMP10, MMP11, MMP17, MPV17, ABCC1, MST1, MST1R, MT1F, MTAP, MT-CYB, NR4A2, MTRR, MT-TL1, MT-TL2,
MUC1, MYH9, NAGLU, NBL1, NBN, NCF2, NDUFA2, NEDD4, NF1, NFIA, NFE2, NFKB2, NFKBIA, NGFR, NINJ2, NME2, NNMT, NOP2, NOTCH2, NOTCH4, PNP, NPHP1, SLC11A2, NRF1, YBX1,
ROR2, DDR2, OPRK1, SLC67A1, OSBP, P2RX1, P2RX3, P2RX4, P2RX5, P2RY1, PEBP1, PAH, PAK1, CNTN3, PC, PCDH8, PCNA, PCOLCE, PCOS1, PCP4, PCSK1, PCSK5, PDE4A, PDGFB, PDGFRB,
PDK1, PDK4, SLC26A4, PGC, SERPINB9, PIP, PITX2, PITX3, PLAG1, SERPINF2, PRRX1, PODXL, POMC, POU2F1, MED1, PPP1R1A, PPP2R2A, PTPA, PREP, PRKCA, PRKCB, MAPK9, MAP2K7, PRNP, PROX1,
RELN, PSMA6, PSMB8, PSMC5, PSMD7, PSMD9, PTBP1, PTGER3, PTGIS, PTHLH, PTN, PTPN2, PTPN6, PTPN11, PTPRF, PVR, NECTIN1, NECTIN2, RAC1, RAC2, RAG2, RARB, RASA1, RASGRF1, RFC2,
RFX1, RFX5, RGS1, RGS2, RGS3, RGS7, RHEBP1, RLN2, RNASE1, RNASE3, RORA, RPS6KA1, S100A7, SAA3P, TSPAN31, SAT1, SCN7A, SCP2, CCL1, CCL3, CCL7, CCL8, CCL17, CCL20, CCL23,
CCL25, SDC1, SDC4, SELL, SFRP4, SRSF1, SRSF2, SGCB, SHC1, ST6GAL1, SKP2, SLC3A2, SLC6A8, SLC8A1, SLC12A3, SLC22A1, SLPI, SMARCA4, SMN1, SMN2, SMPD2, SMS, SNAI1, SNTB2, SOD3,
SOS1, SP1, SPARC, SPI1, SRY, TRIM21, SSBP1, SSRP1, SST, SSTR2, ST14, STAR, STIM1, AURKA, SULT2A1, ABCC8, TAC1, MAP3K7, TAFAZZIN, HNF1A, ZEB1, TCF15, TRBV20OR9-2, TDO2, TFAM,
TFRC, TGFB1I1, TGFB2, THM, THY1, TLR1, TNFAIP6, TNNI3, TP73, TPH1, TPI1, TPM2, TPO, TPT1, HSP90B1, TRAF1, TRAF2, TRL-TAG1-1, TRPC1, TRPC5, TRPC6, TSC1, TWIST1, TXNRD1, TYROBP,
SUMO1, UMOD, UTRN, VAV1, VAV2, VIP, BEST1, TRPV1, ZNF148, ZNF202, NPHS2, FZD5, SCG2, ARHGEF5, ADAM12, KMT2D, AAAS, HMGA2, SLC7A5, NRIP1, GATD3, KDM5D, H4C9, BRAP, H4C1,
H4C4, H4C6, H4C12, H4C11, H4C3, H4C8, H4C2, H4C5, H4C13, H4C14, NR0B2, RGS5, PPM1D, PIK3R3, HAT1, CYP4F2, DENR, PLA2G4C, TP63, DYNLL1, VAMP8, DGAT1, TNFSF13, ADAM9, TNFRSF6B,
TNFRSF11A, SUCLA2, NRP1, CCN5, HCAR3, ALKBH1, VNN1, SPHK1, SGPL1, TIMELESS, PHOX2B, TRPA1, KALRN, ARTN, PSTPIP2, CLDN1, SLC16A3, P2RX6, ARHGEF1, PDCD5, HGS, TMSB10, IL33R, OSMR, ARHGEF2,
MAGI1, PDLIM7, COPB2, GPR55, SLIT2, PPIG, COX5A, FADS2, ABCG2, GSTO1, PCYT1B, CHST3, ATG5, ADAMTS1, NPEPPS, PTGES, CXCL14, H6PD, GOSR2, AKAP12, TRAF4, PHF14, KDM4A, ECE2, SEMA3E,
DOCK4, KMT2B, ATG13, MTSS1, BMS1, MAML1, TRIM14, ELMO1, MFN2, MAFB, DLEC1, MVP, FGF19, RCE1, KCNE2, SCO2, AKT3, HDAC6, SH2B3, PARP3, SLC17A4, DNM1L, IL18BP, ZNF263, G3BP1,
EBI3, TRIM28, ATP6AP2, SORBS3, PRMT3, PSME3, MPZL2, KLRG1, RABEPK, SPRY1, RAMP1, FSTL3, STUB1, SPEG, TCIRG1, LANCL1, TLR6, MICU1, DLC1, PEMT, SPON2, LYPLA1, C1D, VAV3, FST,
CAP1, CREB3, STK25, SEMA4D, KAT5, ATG7, ZNRD2, PROCR, PRDX4, HTATIP2, CXCL13, TXNRD2, PDLIM5, HEXIM1, CAMKK2, CTCF, DCTN6, TRAF3IP2, NES, MTHFD2, CYSLTR1, SEPTIN9, CCR9, FRS2, LILRB1,
USP20, MALT1, BRD8, EBNA1BP2, LILRB4, ABHD2, KERA, ESM1, ADAMTS5, CIT, SLC2A6, SNF8, COPE, ACOT7, MGLL, CARD8, SIRT2, P2RX2, MYH15, STAB1, MLC1, NBEAL2, PACS2, MCF2L, SASH1,
KCNH4, TRAM1, CES3, SRRM2, CLCF1, NNT, MMD, PIK3R5, SLC16A8, ATP6V0A2, DDAH2, DDAH1, CARHSP1, PATZ1, CLEC5A, DAPK2, BACE1, EID1, PANX1, ZNF318, GCA, LMOD1, BAMBI, PART1, POT1,
CLIC4, WWTR1, PNKD, ADGRA2, CHMP2B, TMEM98, APPL1, ARHGEF26, TES, CLEC4E, FBXO8, FBXO3, PLA2G2D, PCOLCE2, HAVCR1, RNU1-1, HBP1, FETUB, SLC39A1, SIGLEC9, IL17B, PDCD4, RBMS3, BHLHE22, IGLV2-18,
IGKV2D-29, KLF15, PYCARD, BRD7, CD274, SENP1, ICOS, HILPDA, OSGIN1, PSAT1, SLC40A1, IL20, IL22, TRAT1, MLXIPL, INSIG2, EGFL7, PLEKHO1, GP6, MZB1, TLR8, SIRT7, UFM1, NBAS, INPP5K,
TM6SF2, PTOV1, P2RY13, NANS, TOLLIP, KRT20, SMOX, DLL4, SAMD9, PGPEP1, DPP8, CDKAL1, TESC, MOCOS, ATG16L1, RCBTB1, CSGALNACT2, SMPD3, SOX6, NSUN5, LRP2BP, ADCY10, CISD1, KMT2E, ZC4H2,
APOBR, PDGFC, TRPV5, LTB4R2, CYP26B1, SLC2A9, SUCNR1, SLC2A4RG, SPHK2, LGALS14, ANKS1B, PNO1, FAM20C, TBX20, CD248, JPH3, STRIP2, MRTFA, CIP2A, MARK4, CCAR2, SLAMF7, NGB, IL21, SIGIRR,
SENP2, CELA2A, CIDEC, SAMSN1, SLC39A8, CARD9, ROBO3, ARHGEF28, FBRS, P2RY12, AGXT2, PINK1, UBE2Z, RASL11B, METRN, KCTD15, FA2H, SLC52A2, HMBOX1, TIPE2, RHBDF2, PPP1R3B, STEAP4, ADM2, NAA25,
PNPLA3, SPX, APOL6, COLEC12, PLA2G12A, ARHGAP24, MFRP, TAF3, CCDC8, MINDY4, AKT1S1, LCOR, MAK16, RETNLB, CREB3L3, ORAI1, HSH2D, ABCC11, DCLK3, WNT3A, SAMD1, DPP9, RSAD2, WDR20, GGTLC1,
CACNA2D4, ARHGAP18, CLEC6A, MUC16, EGLN3, IL17F, CYGB, OSBPL1A, C1QTNF1, C1QTNF5, TADA1, PRAP1, H4C16, TDRD9, SLC5A10, TIPE1, PODN, TMEM18, KCNH8, DCBLD2, MAGEC3, MAGEE2, GPR119, ZBTB46, TRPM6,
SIRPA, SERPINA12, PWAR1, NRG4, IL34, PDIK1L, BPIFB4, BTLA, AMOT, MIR124-1HG, MARCHF10, PAQR7, ADAMTS18, PAOX, MLKL, TET3, UNC5B, HYLS1, MPEG1, ZEB1-AS1, LINC00305, FNDC5, SGMS1, H19, CLEC9A,
HCCAT5, SCARA5, S100A7A, CLEC4D, MMS, ENPP7, NANOS2, BRINP3, ARMH1, LINC00299, ARSI, ACER2, GOLGA6A, FCRL6, ENHO, TBPL2, C1QTNF12, SNX19, HACD4, LINC01194, MIR100, MIR107, MIR125A, MIR127, MIR136,
MIR140, MIR148A, MIR149, MIR15A, MIR18A, MIR182, MIR183, MIR185, MIR188, MIR192, MIR199A1, MIR199A2, MIR205, MIR214, MIR22, MIR224, MIR23A, MIR27B, MIR28, MIR296, MIR29C, MIR302A, MIR17HG, MIR328, MIR330,
MIR335, MIR338, MIR342, MIR370, MIR378A, MIR449A, H4C15, MIR362, MIR18B, MIR431, HNP1, MIR451A, MIR410, MIR489, MIR490, MIR492, MIR494, MIR519D, MIR505, FIQTL1, MIR486-1, MIR455, LEF1-AS1, ECSCR, NORAD,
SFTPA1, NME1-NME2, MIR575, MIR612, MIR647, POTEF, SFTPA2, MIR758, PSS, TLX1NB, MIR876, C20orf181, HOXA-AS3, CASC11, DEFB4B, MIR664A, AAA1, MIR3188, OCLN, MICA, MICOS10-NBL1, P2RX5-TAX1BP3, HIF1A-AS1, GATD3B, LOC102724197,
CDR1-AS, MIR222HG, SIRT1-AS, GSC-DT, MASCRNA, LINC02605, LNCRNA-ATB, H3P23, H3P28, H3P10

UMLS: C0003850
